Organism: Mus musculus
Source: Gene Ontology annotations
Aspect: biological process
Evidence codes: IEA electronic annotation; IMP mutant phenotype; ISO sequence orthology

Genes annotated directly (2):
- Mcm8 (minichromosome maintenance 8 homologous recombination repair factor): involved in, IEA; ISO
- Mcm9 (minichromosome maintenance 9 homologous recombination repair factor): involved in, IMP PMID:23401855; IEA; ISO

GO term: recombinational interstrand cross-link repair
Removal of a DNA interstrand crosslink (a covalent attachment of DNA bases on opposite strands of the DNA) and restoration of the DNA by a mechanism that involves the exchange, reciprocal or nonreciprocal, of genetic material between the broken DNA molecule and a homologous DNA region.
Identifier: GO:0036298
Synonyms: recombination-dependent interstrand cross-link repair
Parent terms: is a recombinational repair; is a interstrand cross-link repair
